# caudal division of the internal carotid artery

Organism: Danio rerio
Source: ZFIN single-gene phenotypes, by affected structure or process
Aspect: zebrafish anatomy

Branch of the internal carotid artery that extends caudally along the sides of the midbrain and eventually drains into the basilar artery via the posterior communicating artery.

Genes whose perturbation gives this phenotype (3):
- bmp10 (bone morphogenetic protein 10): (increased size) pt505Tg; y7Tg + MO1-bmp10 ZDB-PUB-130729-9; (increased amount) bmp10<pt527/pt527> ZDB-PUB-191213-6
- tnnt2a (troponin T type 2a (cardiac)): (absent) WT + MO1-tnnt2a ZDB-PUB-240511-6; (blood vessel endothelial cell migration process quality) rk8Tg; ubs4Tg + MO1-tnnt2a ZDB-PUB-160612-8; (increased amount) WT + MO1-tnnt2a ZDB-PUB-240511-6; 1 more
- acvrl1 (activin A receptor like type 1): (blood vessel endothelial cell migration increased occurrence) y7Tg + MO3-acvrl1 ZDB-PUB-160612-8; (blood vessel endothelial cell migration process quality) y7Tg + MO3-acvrl1 ZDB-PUB-160612-8; (increased size) acvrl1<y6/y6>; pt504Tg ZDB-PUB-150515-10; 8 more

Identifier: ZFA:0001051
Synonyms: CaDI; posterior cerebral carotid artery; posterior rami of the cerebral carotid artery
Parent terms: is a anatomical entity; is a artery; part of internal carotid artery
